ZNF91 (zinc finger protein 91)
Homo sapiens, ChEA3 tissue library, other lower GI

Content: genes co-expressed with the factor in samples of this tissue

Co-expressed genes (300):
DMXL1, PHF3, N4BP2, DOP1A, ZNF124, FRK, DENND4C, AC092881.1, FAM135A, JMJD1C, GDAP2, ARHGAP5, ATAD2B, BLTP1, B3GALT2, RICTOR, MAB21L3, BRWD1, RALGAPA1, SMAD2, CCSER1, TMEM182, LIN7C, NRIP1, AKAP9,
COL10A1, ZNF451, RP11-536C10.3, VPS13A, CEP350, SMCHD1, TBL1XR1, ZZZ3, APC, MBNL3, LCORL, CLASP2, RPAP2, RIF1, RP11-225N10.3, SNX13, KIAA1328, ZNF587B, BIRC6, ZNF644, FSIP2, TRPM7, ARID2, ARL5A, ZNF292,
PANK3, ZBTB37, OTULIN, TAS2R46, MIPOL1, IFNK, LRBA, ATP9B, REL, TET2, RP11-231N9.1, ZDHHC21, ZBED6, ZNF148, ARFGEF1, DST, FBXL4, BMPR1A, PHF20L1, ASB3, SETX, UBR2, INTS6, ATF7IP, MGA,
FAM241A, SKIL, ZNF484, RGPD8, MLH3, KPNA5, TOGARAM1, RLF, STAG1, NIPBL, MKLN1, RABGAP1L, USP15, FAM204BP, RAPGEF6, NPAT, AQR, ZNF280D, NBAS, PARP8, RTTN, ERBIN, PPIP5K2, CHD1, ZNF407,
NEDD4, ERCC6L2, RGPD6, ZC3H11D, LCOR, DENND1B, MORC3, ZNF460, AVL9, ZNF417, PARP15, RO60, UBR1, MED13, WAPL, UBR3, CAND1, TRIP11, GS1-165B14.2, RP11-820K3.4, PGAP1, EVI5, SPG11, ZNF638, TAS2R30,
USP24, SLC35F5, ARHGAP15, SACK1B, TPR, ASH1L, BRWD3, USP33, DCP2, WDPCP, BAZ2B, TAS2R50, GPRIN3, SOX6, TAS2R15P, USP34, ATP7A, PHIP, AC023271.1, HEATR5B, ATP11B, TAS2R64P, SMG1P3, ZNF776, NHLRC2,
CEP192, ZNF141, AHR, MMS22L, BACH1, MAGI3, SETD2, RPL21P109, LNPEP, PKN2, INO80D, TRIM2, RNF169, KNTC1, CLN5, ERCC6, FGD6, SHPRH, RELCH, DENND4A, GOLGA4, PWWP2AP1, VCPIP1, SOS2, CRYBG3,
ZNF207, WDR7, RBM15, ATM, ALMS1, DYRK1A, RP11-575G13.2, STX7, MYCBP2, PRR14L, SFT2D2, KDM4C, UNC80, ATE1, RAB3IP, RC3H1, ZNF678, CCNH, PCM1, USF3, ARHGAP12, PHC3, ZNF808, SP3, TRAPPC8,
PRDM5, GAB1, STAG2, ZNF518B, OXNAD1, RLIM, PTBP2, KYNU, HERC1, WASHC4, AC073052.1, LRP6, CXADR, PIK3C2A, MBD5, OCLN, DICER1, HDAC1P1, DMXL2, ITPR2, CAMK4, MARCHF1, ARL5B, RAPGEF2, ACAP2,
SPRED1, PHACTR2, ZNF121, LMBRD2, LIFR, SCAPER, PTPN4, ZNF800, EIF4A2, CDK17, ZSCAN30, AC097721.1, HECTD1, ZNF264, ZNF782, GAPDHP39, MON2, SCAF8, UBE3A, PUS7L, LRIG2, SHISA9, SPAST, TET1, PPP6R3,
GNAI3, PCNX1, RBM12B, SENP6, XRN1, RB1CC1, RP11-673D15.8, CNOT6L, ZNF780A, CCDC125, MCM9, PIK3C3, PLXDC2, NF1, TTC39B, PTPN2P1, POU2F1, UBR5, PDS5A, RP11-272L13.4, ANKRD50, ELF2, VPS8, HERC4, NCOA2,
ZNF780B, HBS1L, NOPCHAP1, NEGR1, FAT1, MUSK, CPLANE1, RP11-5N19.3, GPR22, SRD5A1, FER, BLOC1S6, HLA-DQA1, ZBTB44, LRRTM2, FNIP1, SECISBP2, ALS2, CAPN7, DOCK10, NCBP1, RP1-95L4.2, TBC1D12, RP11-211A18.1, EML4
